Relations of Homo sapiens ASCL1 in curated interaction databases, through Pathway Commons

ASCL1 interacts with A2ML1 (BioGRID) [PMID 33961781]; ALOX12B (BioGRID) [PMID 33961781]; ARID1A (IntAct) [PMID 36931659]; ARSF (BioGRID) [PMID 33961781]; BMP2 (HPRD) [PMID 9197246]; BRD4 (BioGRID) [PMID 26253517]; CCNA2 (BioGRID) [PMID 33961781]; CDK2 (BioGRID) [PMID 33961781]; CDKN1C (BioGRID) [PMID 19590511]; EP300 (BioGRID/HPRD) [PMID 11564735]; EPPK1 (BioGRID) [PMID 33961781]; FARP1 (BioGRID) [PMID 33961781]; GAPDHS (BioGRID) [PMID 33961781]; HES1 (BioGRID) [PMID 24270405]; HUNK (IntAct) [PMID 35914814]; LCN2 (BioGRID) [PMID 33961781]; MEF2A (BioGRID/HPRD) [PMID 8662987, 8900141]; MEF2C (BioGRID/HPRD) [PMID 8900141]; MEF2D (BioGRID) [PMID 8900141]; MTNR1A (IntAct/BioGRID) [PMID 26514267]; NES (BioGRID) [PMID 33961781]; NEUROG2 (HPRD) [PMID 8948587]; PLA2G4E (BioGRID) [PMID 33961781]; POF1B (BioGRID) [PMID 33961781]; RSPH1 (IntAct) [PMID 35914814].
ASCL1 interacts with S100A7A (BioGRID) [PMID 33961781]; SERPINB3 (BioGRID) [PMID 33961781]; SERPINB4 (BioGRID) [PMID 33961781]; SERPINB8 (BioGRID) [PMID 33961781]; SMARCB1 (IntAct) [PMID 36931659]; SMARCC1 (IntAct) [PMID 36931659]; SMARCC2 (IntAct) [PMID 36931659]; STS (BioGRID) [PMID 33961781]; TCF12 (BioGRID) [PMID 33961781]; TCF3 (IntAct/BioGRID/HPRD) [PMID 8900141, 10903890, 15318167, 33961781]; TCF4 (IntAct/BioGRID/HPRD) [PMID 10903890, 33961781]; TGM1 (BioGRID) [PMID 33961781]; TGM3 (BioGRID) [PMID 33961781]; TYMP (BioGRID) [PMID 33961781]; UBQLN1 (IntAct/BioGRID/HPRD) [PMID 15492808, 32296183]; UBQLN2 (IntAct/BioGRID) [PMID 32296183]; USP20 (BioGRID) [PMID 32296183].